# spondylometaphyseal dysplasia

Organism: Xenopus tropicalis
Source: Alliance of Genome Resources disease annotations
Evidence codes: IEA electronic annotation

An osteochondrodysplasia characterized by platyspondyly (flattened vertebrae) and marked hip and knee metaphyseal lesions.

Associated genes (2):
- acp5 (acid phosphatase 5, tartrate resistant): implicated via orthology, IEA based on ACP5 (Hsa)
- prkg2 (protein kinase cGMP-dependent 2): implicated via orthology, IEA based on PRKG2 (Hsa)

Further genes annotated to more specific terms (12):
cfap410, col2a1, fn1, gpx4, LOC100494817, pam16, pcyt1a, plcb3, trpv4, trpv4l, trpv4l.2, trpv4l.3

Identifier: DOID:0112295
Synonyms: SMD; spondylometaphyseal dysplasia (Smd); spondylometaphyseal dysplasias
Parent terms: is a osteochondrodysplasia
Child terms with annotated genes: spondylometaphyseal dysplasia Kozlowski type (5); spondylometaphyseal dysplasia Algerian type (1); spondylometaphyseal dysplasia corner fracture type (1); spondylometaphyseal dysplasia Sedaghatian type (1); axial spondylometaphyseal dysplasia (1); spondylometaphyseal dysplasia with cone-rod dystrophy (1); spondylometaphyseal dysplasia with corneal dystrophy (1); spondylometaphyseal dysplasia Megarbane-Dagher-Melike type (1)
